Organism: Mus musculus
Source: Gene Ontology annotations
Aspect: biological process
Evidence codes: IDA direct assay; IGI genetic interaction; IMP mutant phenotype

Genes annotated directly (7):
- Hand2 (heart and neural crest derivatives expressed 2): acts upstream of or within, IDA PMID:16145670
- Hoxd10 (homeobox D10): acts upstream of or within, IGI with Hoxd9 (occurs in forelimb) PMID:10642795; IGI with Hoxd9 (occurs in hindlimb) PMID:10642795
- Hoxd9 (homeobox D9): acts upstream of or within, IGI with Hoxd10 (occurs in forelimb) PMID:10642795; IGI with Hoxd10 (occurs in hindlimb) PMID:10642795
- Isl1 (ISL1 transcription factor, LIM/homeodomain): acts upstream of or within, IGI with Pou4f1 (results in development of sensory neuron of dorsal root ganglion) PMID:21734270
- Ntrk2 (neurotrophic tyrosine kinase, receptor, type 2): involved in, IMP PMID:8402890
- Onecut2 (one cut domain, family member 2): acts upstream of or within, IMP (occurs in vibrissa; results in development of peripheral nervous system neuron) PMID:17698011; IMP (occurs in trigeminal nerve; results in development of peripheral nervous system neuron) PMID:17698011
- Pou4f1 (POU domain, class 4, transcription factor 1): acts upstream of or within, IGI with Isl1 (results in development of sensory neuron of dorsal root ganglion) PMID:21734270 | involved in, IMP PMID:17239249; IMP PMID:19877281; IMP PMID:20096094

Further genes annotated to more specific terms (4):
Nefh Pmp22 Slc25a46 Tbce

GO term: peripheral nervous system neuron development
The process whose specific outcome is the progression of a neuron whose cell body is located in the peripheral nervous system, from initial commitment of the cell to a neuronal fate, to the fully functional differentiated neuron.
Identifier: GO:0048935
Parent terms: is a neuron development; part of peripheral nervous system neuron differentiation
Child terms with annotated genes: peripheral nervous system neuron axonogenesis (5)
